# antifungal humoral response

Organism: Gallus gallus
Source: Gene Ontology annotations
Aspect: biological process
Evidence codes: IEA electronic annotation

An immune response against a fungus mediated through a body fluid. An example of this process is the antifungal humoral response in Drosophila melanogaster.

Genes annotated directly (1):
- TF (transferrin (ovotransferrin)): involved in, IEA

Identifier: GO:0019732
Parent terms: is a antimicrobial humoral response; is a defense response to fungus
